PMC8198665-ijms-22-05754.nxml--E3 Ligase DUB ZUP1
Homo sapiens, Enrichr library Rummagene transcription factors

Study: PMC8198665
Set type: gene sets mined from supplementary tables of open-access papers
Resource: https://rummagene.com/

Genes (18):
COP1, MDM2, MKRN1, MKRN4P, RING1, STUB1, SYVN1, TRAF7, TRIM24, TRIM39, TRIM69, TRIM71, USP10, USP11, USP24, USP29, USP42, WWP1
